eukaryotic translation initiation factor 2alpha kinase activity
Nakaseomyces glabratus CBS 138, Gene Ontology annotations

Catalysis of the reaction: ATP + [eukaryotic translation initiation factor 2 alpha subunit] = ADP + [eukaryotic translation initiation factor 2 alpha subunit] phosphate.

Identifier: GO:0004694
Parent terms: is a protein serine/threonine kinase activity
Aspect: molecular function
Evidence codes: IMP mutant phenotype

Genes annotated directly (1):
- GCN2 (serine/threonine-protein kinase GCN2): enables, IMP PMID:40677213
